GO term: glucose-6-phosphate transport
Species: Caenorhabditis elegans
Database: Gene Ontology annotations
Description: The directed movement of glucose-6-phosphate into, out of or within a cell, or between cells, by means of some agent such as a transporter or pore. Glucose-6-phosphate is a monophosphorylated derivative of glucose with the phosphate group attached to C-6.
Identifier: GO:0015760
Parent terms: is a hexose phosphate transport
Aspect: biological process
Evidence codes: IBA biological aspect of ancestor

Genes annotated directly (2):
- C42C1.19 (MFS domain-containing protein;Major facilitator superfamily (MFS) profile domain-containing protein): involved in, IBA
- F47B8.10 (Major facilitator superfamily (MFS) profile domain-containing protein): involved in, IBA
